G2/M transition of mitotic cell cycle
Candidozyma auris, Gene Ontology annotations

The mitotic cell cycle transition by which a cell in G2 commits to M phase. The process begins when the kinase activity of M cyclin/CDK complex reaches a threshold high enough for the cell cycle to proceed. This is accomplished by activating a positive feedback loop that results in the accumulation of unphosphorylated and active M cyclin/CDK complex.

Identifier: GO:0000086
Synonyms: mitotic G2/M transition
Parent terms: is a mitotic cell cycle phase transition; is a cell cycle G2/M phase transition
Aspect: biological process
Evidence codes: IEA electronic annotation

Genes annotated directly (1):
- B9J08_002497: acts upstream of or within, IEA
